MP_ABNORMAL_CIRCULATING_PARATHYROID_HORMONE_LEVEL
Mus musculus, MSigDB 2026.2.Mm, Mammalian Phenotype Ontology

anomaly in the blood concentration of the hormone that regulates and maintains intracellular calcium levels in the body

Exact source: MP:0002903

Members (26):
Casr, Cdc73, Clcn7, Cldn16, Clec2d, Col1a1, Cyp27b1, Dmp1, Fgf23, Galnt3, Gcm2, Gna11, Gnas, Il6st, Jak1, Phex, Prkar1a, Prlr, Pth1r, Slc24a3, Slc34a1, Smpd3, Snx10, Tfap2b, Tmem174,
Vdr
